# histone H3K56me2/H3K56me3 demethylase activity

Organism: Mus musculus
Source: Gene Ontology annotations
Aspect: molecular function
Evidence codes: ISO sequence orthology

Catalysis of the removal of a methyl group from a tri or a dimethyl-lysine residue at position 56 of the histone H3 protein.

Genes annotated directly (1):
- Kdm4d (lysine (K)-specific demethylase 4D): enables, ISO

Identifier: GO:0140760
Synonyms: histone H3-tri/dimethyl-lysine-56 demethylase activity
Parent terms: is a 2-oxoglutarate-dependent dioxygenase activity; is a histone H3 demethylase activity
